Set: male gonad development variant WBPhenotype:0001675
Species: Caenorhabditis elegans
Database: WormEnrichr library Phenotypes WormBase 2018
Set type: genes associated with a phenotype

Genes (125):
- aat-4 (Amino acid transporter)
- aex-5 (Endoprotease aex-5)
- air-2 (Aurora/IPL1-related protein kinase 2)
- B0280.17 (K Homology domain-containing protein)
- baf-1 (Barrier-to-autointegration factor 1)
- bar-1 (Beta-catenin/armadillo-related protein 1)
- cbp-3 (histone acetyltransferase)
- cct-1 (T-complex protein 1 subunit alpha)
- cdc-25.2 (M-phase inducer phosphatase;M-phase inducer phosphatase cdc-25.2)
- cdk-1 (Cyclin-dependent kinase 1)
- cpsf-1 (Cleavage/polyadenylation specificity factor A subunit C-terminal domain-containing protein;putative cleavage and polyadenylation specificity factor subunit 1)
- cpsf-4 (Cleavage and polyadenylation specificity factor subunit 4)
- cyb-3 (G2/mitotic-specific cyclin-B3)
- cyd-1 (G1/S-specific cyclin-D)
- cyl-1 (Cyclin L homolog cyl-1)
- dut-1 (dUTP diphosphatase)
- egl-5 (Homeobox protein egl-5)
- elac-2 (Zinc phosphodiesterase ELAC protein 2 homolog;ribonuclease Z)
- epi-1 (Laminin-like protein epi-1)
- exos-4.1 (Putative exosome complex component RRP41)
- F10E9.4 (uncharacterized protein)
- F10E9.5 (uncharacterized protein)
- F19B6.1 (Phosphoribosyltransferase domain-containing protein;Uridine kinase)
- F20D6.11 (Rieske domain-containing protein)
- F30A10.9 (PIN domain-containing protein)
- F53E2.2 (Actin-depolymerizing factor 1)
- fkh-6 (Forkhead transcription factor fkh-6)
- gbf-1 (Golgi-specific brefeldin A-resistance guanine nucleotide exchange factor 1 homolog)
- gei-4 (BZIP domain-containing protein)
- ggtb-1 (putative geranylgeranyl transferase type-2 subunit beta)
- gon-1 (A disintegrin and metalloproteinase with thrombospondin motifs gon-1;Peptidase M12B domain-containing protein)
- gpr-1 (G-protein regulator 1)
- gpr-2 (G-protein regulator 2)
- hcp-6 (Condensin-2 complex subunit hcp-6)
- hda-1 (Histone deacetylase 1)
- him-1 (Structural maintenance of chromosomes protein 1)
- him-14 (MutS protein homolog him-14)
- him-4 (EGF-like domain-containing protein;Ig-like domain-containing protein)
- hlh-12 (Helix-loop-helix protein hlh-12)
- hlh-3 (Helix-loop-helix protein 3)
- hmg-4 (FACT complex subunit SSRP1-A)
- hsp-3 (Heat shock 70 kDa protein C)
- icd-2 (Nascent polypeptide-associated complex subunit alpha)
- icp-1 (Inner centromere protein ARK-binding domain-containing protein)
- ify-1 (Securin-like protein)
- K09C8.2 (uncharacterized protein)
- kle-2 (Condensin-2 complex subunit kle-2)
- klf-3 (Kruppel-like factor 3)
- knl-2 (Kinetochore null protein 2)
- lam-2 (Laminin-like protein lam-2)
- let-526 (ARID domain-containing protein)
- let-716 (rRNA biogenesis protein RRP5)
- let-92 (Serine/threonine-protein phosphatase 2A catalytic subunit)
- lin-29 (C2H2-type domain-containing protein;Zinc finger transcription factor lin-29)
- lin-9 (Protein lin-9)
- lnkn-1 (Protein linkin)
- maph-1.1 (Microtubule-associated protein homolog maph-1.1)
- mcm-3 (DNA replication licensing factor MCM3)
- mfap-1 (Microfibrillar-associated protein 1)
- mig-38 (Abnormal cell migration protein 38)
- mig-5 (Segment polarity protein dishevelled homolog mig-5)
- mig-6 (Papilin)
- mlt-2 (ANK_REP_REGION domain-containing protein)
- mog-4 (putative pre-mRNA-splicing factor ATP-dependent RNA helicase mog-4)
- msh-4 (pseudo)
- mtr-4 (mRNA transport homolog 4)
- nhr-61 (Nuclear hormone receptor family member nhr-61;Nuclear receptor)
- nhr-67 (Nuclear hormone receptor family member nhr-67)
- nog-1 (Nucleolar GTP-binding protein 1)
- nos-2 (Nanos-type domain-containing protein)
- npp-9 (Nuclear Pore complex Protein)
- orc-1 (Origin recognition complex subunit 1)
- pha-4 (Defective pharyngeal development protein 4)
- pold-2 (putative DNA polymerase delta small subunit)
- pop-1 (Protein pop-1)
- prkl-1 (LIM zinc-binding domain-containing protein)
- prp-9 (Matrin-type domain-containing protein)
- pxf-1 (Rap guanine nucleotide exchange factor;Rap guanine nucleotide exchange factor 2)
- rap-1 (Ras-related protein Rap-1)
- rbm-22 (Pre-mRNA-splicing factor RBM22)
- rbmx-2 (RRM domain-containing protein)
- rho-1 (Ras-like GTP-binding protein rhoA)
- rpa-1 (putative replication factor A 73 kDa subunit)
- rpb-7 (DNA-directed RNA polymerase II subunit RPB7)
- rpn-6.1 (putative 26S proteasome regulatory subunit rpn-6.1)
- rpn-7 (26S proteasome non-ATPase regulatory subunit 6)
- rps-21 (Small ribosomal subunit protein eS21)
- rps-28 (Small ribosomal subunit protein eS28)
- rps-29 (Small ribosomal subunit protein uS14)
- ruvb-1 (RuvB-like 1)
- ruvb-2 (RuvB-like 2)
- sacy-1 (RNA helicase)
- sas-5 (Spindle assembly abnormal protein 5)
- sec-11 (Signal peptidase complex catalytic subunit SEC11)
- smc-3 (Structural maintenance of chromosomes protein 3)
- smo-1 (Small ubiquitin-related modifier)
- snap-1 (Alpha-soluble NSF attachment protein;C2H2-type domain-containing protein)
- snu-66 (SNU66/SART1 family protein)
- spd-2 (Spindle-defective protein 2)
- spp-1 (Saposin B-type domain-containing protein)
- stn-1 (Syntrophin-1)
- stu-2
- syf-1 (Pre-mRNA-splicing factor SYF1)
- sys-1 (Beta-catenin homolog sys-1)
- T02G5.11 (pseudo)
- T07C4.3 (ANK_REP_REGION domain-containing protein)
- tba-2 (Tubulin alpha-2 chain)
- tbb-2 (Tubulin beta-2 chain)
- tin-9.2 (Mitochondrial import inner membrane translocase subunit Tim10B)
- tlk-1 (Protein kinase domain-containing protein;Serine/threonine-protein kinase tousled-like 1)
- tln-1 (FERM domain-containing protein;I/LWEQ domain-containing protein;Talin central domain-containing protein)
- tpxl-1 (TPX2 domain-containing protein)
- uaf-1 (Splicing factor U2AF 65 kDa subunit)
- unc-112 (Protein unc-112)
- unc-60 (Actin-depolymerizing factor 2)
- unc-73 (CRAL-TRIO domain-containing protein;DH domain-containing protein;Rho guanine nucleotide exchange factor 26;Triple functional domain protein)
- W03F8.4 (EKC/KEOPS complex subunit TPRKB)
- Y39G10AR.9 (WD_REPEATS_REGION domain-containing protein)
- Y54E10A.10 (Ribosome production factor 2 homolog)
- Y60A3A.21 (Conserved secreted protein)
- Y69H2.17 (CUB domain-containing protein)
- ZC434.4 (Ribosomal RNA-processing protein 7 homolog)
- zen-4 (Kinesin-like protein)
- zipt-7.1 (Zinc transporter zipt-7.1)
- ZK899.2 (DUF7802 domain-containing protein)
